Sodium-coupled sulphate, di- and tri-carboxylate transporters
Rattus norvegicus, Reactome, Enrichment Map gene sets

Identifier: 10185583
Note: members projected from human orthologs

Genes (5):
- Slc13a2 (solute carrier family 13 member 2)
- Slc13a3 (solute carrier family 13 member 3)
- Slc13a4 (solute carrier family 13 member 4)
- Slc13a5 (solute carrier family 13 member 5)
- Slc13a1 (solute carrier family 13 member 1)
